Gene set: MP_ABNORMAL_INTERLEUKIN_17_SECRETION
Species: Mus musculus
Database: MSigDB 2026.2.Mm, Mammalian Phenotype Ontology
Description: anomaly in the production or release of a proinflammatory cytokine produced primarily by T-cells or their precursors
Exact source: MP:0008680

Members (61):
Nlrp10, Prkcq, Timd4, Tnfaip8, Slfn8, Il17f, Batf, Clec4n, Mospd2, Plcd1, 1700016L21Rik, Slc33a1, Col10a1, Rnf128, Tnfsf13, Crtam, Zap70, Tnfaip8l2, Pip4k2c, Il1rl2, Il12b, Clec4d, Il21r, Bhlhe41, Nlrp3,
Cd274, Gt(ROSA)26Sor, Il17rb, Havcr1, Nckap1l, Thbs1, Il23a, Mefv, Vsir, Vtcn1, Rftn1, Il17rc, Il17a, Il10rb, Flg, Map4k3, Tarm1, Itgax, Tbx21, Ifng, Dusp22, Ltbr, Il17ra, Tsc22d3, Il22,
Il1rn, Il6, Nfatc1, Nrip1, Clec4e, Il17c, Fcer1g, Ctla4, Mir125a, Nfil3, Gpr15
